FAD diphosphatase activity
Candida albicans SC5314, Gene Ontology annotations

Catalysis of the reaction: FAD + H2O = AMP + FMN.

Identifier: GO:0047884
Synonyms: FAD pyrophosphatase activity; FAD pyrophosphohydrolase activity
Parent terms: is a dinucleotide phosphatase activity
Aspect: molecular function
Evidence codes: IBA biological aspect of ancestor

Genes annotated directly (1):
- CAALFM_C603820CA (uncharacterized protein): enables, IBA
